positive regulation of Toll signaling pathway (GO:0045752)
Drosophila melanogaster, FlyEnrichr library GO Biological Process GeneRIF Predicted zscore

Set type: genes predicted for the term from their co-expression with genes already linked to it

Genes (85):
- DNaseII (Deoxyribonuclease II)
- Lapsyn (Leucine-rich repeat activity-regulated protein at synapses)
- PGRP-SD (Peptidoglycan recognition protein SD)
- GILT2 (Gamma-interferon-inducible lysosomal thiol reductase 2)
- HDAC6 (Histone deacetylase 6)
- gzl (godzilla E3 ubiquitin protein ligase)
- Gk1 (Glycerol kinase 1)
- Nha2 (Na[+]/H[+] hydrogen antiporter 2)
- wat (waterproof)
- Est-6 (Esterase 6)
- Acsl (Acyl-CoA synthetase long-chain)
- Idgf1 (Imaginal disc growth factor 1)
- SPE (Spatzle-Processing Enzyme)
- GluRIIA (Glutamate receptor IIA)
- Lpin (Lipin)
- Gnmt (Glycine N-methyltransferase)
- AkhR (Adipokinetic hormone receptor)
- ACC (Acetyl-CoA carboxylase)
- Ilp6 (Insulin-like peptide 6)
- eas (easily shocked)
- Amph (Amphiphysin)
- Tg (Transglutaminase)
- v (vermilion)
- Men (Malic enzyme)
- whd (withered)
- for (foraging)
- Apoltp (Apolipoprotein lipid transfer particle)
- tsl (torso-like)
- Desat1 (Desaturase 1)
- Iris (iris)
- fon (fondue)
- anchor (anchor)
- Rim2 (Replication in mitochondria 2)
- GNBP3 (Gram-negative bacteria binding protein 3)
- Spn42Dd (Serpin 42Dd)
- Lsd-1 (Lipid storage droplet-1)
- Gbp1 (Growth-blocking peptide 1)
- nec (necrotic)
- svp (seven up)
- Indy (I'm not dead yet)
- Aldh (Aldehyde dehydrogenase)
- PGRP-LC (Peptidoglycan recognition protein LC)
- Adh (Alcohol dehydrogenase)
- pug (pugilist)
- CG17919 (uncharacterized protein)
- Tps1 (Trehalose-6-phosphate synthase 1)
- Gpdh1 (Glycerol-3-phosphate dehydrogenase 1)
- Idh (Isocitrate dehydrogenase)
- Gba1b (Glucocerebrosidase 1b)
- dsb (debris buster)
- Spn42Da (Serpin 42Da)
- cry (cryptochrome)
- modSP (modular serine protease)
- mino (minotaur)
- mxt (mextli)
- SLC22A (SLC22A family member)
- Alas (Aminolevulinate synthase)
- t (tan)
- Sesn (Sestrin)
- bgm (bubblegum)
- Pfas (Phosphoribosylformylglycinamidine synthase)
- PKD (Protein Kinase D)
- Wdr62 (WD repeat domain 62)
- ltl (larval translucida)
- Acer (Angiotensin-converting enzyme-related)
- Lip4 (Lipase 4)
- cathD (cathepsin D)
- Idgf2 (Imaginal disc growth factor 2)
- shd (shade)
- Thor (thor)
- fbl (fumble)
- if (inflated)
- Esyt2 (Extended synaptotagmin-like protein 2)
- Idgf4 (Imaginal disc growth factor 4)
- daw (dawdle)
- Egfr (Epidermal growth factor receptor)
- Sap-r (Saposin-related)
- CrzR (Corazonin receptor)
- hll (heimdall)
- Dif (Dorsal-related immunity factor)
- foxo (forkhead box, sub-group O)
- Shmt (Serine hydroxymethyl transferase)
- pyd3 (pyd3)
- Idgf6 (Imaginal disc growth factor 6)
- D2hgdh (D-2-hydroxyglutaric acid dehydrogenase)
